Gene set: VAL
Species: Homo sapiens
Database: Harmonizome dataset Sanger Dependency Map Cancer Cell Line Proteomics
Link: https://cellmodelpassports.sanger.ac.uk/passports/SIDM00416
Set type: cell line
Association: gene-cell line associations by differential expression of genes across cell lines
Measurement: protein expression by mass spectrometry

Higher abundance (99):
ZHX2, RRM2B, EHD1, PTPRC, LYN, TCEA1, LIMD2, TPD52, CSF3, POU2AF1, ACTR2, MTF2, DECR2, BCL7A, TRABD, RNF32, PARP1, CAPN2, VCPIP1, ACTR3, HERC1, INTS6, FKBP5, STK4, HDDC2,
SWAP70, ACADM, LYPLA1, GGA2, IST1, CNDP2, AKR7A2, IFI16, IMPA1, RFTN1, STX7, ATXN10, CRLF3, BAX, ALDH5A1, SET, LCLAT1, DCK, GRHPR, PTPRF, MROH2B, SSB, PLEKHF2, ANP32A, NUDT2,
PRKACB, IRAK4, BPNT1, HDAC7, PCBP1, NTF3, FABP5, TKFC, DGKA, GCHFR, THSD7A, BCR, CAND1, HIP1R, EZR, EPS15, REL, AQR, CORO1A, STAT2, ISG15, MGMT, ARHGEF7, ACTL9, GHRH,
WASF2, SYK, AACS, RAB23, TSC22D3, NFKB1, MX1, IAH1, TRIM22, LAP3, ACSF3, SMAP2, ISG20, SLC2A5, PLEKHF1, CPNE3, PALD1, CSK, CD37, ARPC2, ITSN2, NEK9, PTPRK, UBR5

Lower abundance (100):
TOR1AIP1 EMC10 SUPT4H1 PHC3 PKHD1 CARD8 STX16 HACL2 LENG1 CTTN ISCA1 DCBLD1 TPM4 SUN1 LMNA DPM3 RTN4 KIF20A DHX40 P4HB ROCK2 ISY1 SDR39U1 RAD54L ANAPC10
PPAN ERCC6 MLEC FLNA EMD ATP6V0A1 LRPAP1 CERS2 SPTAN1 TSR3 GLCCI1 ARR3 GCC2 ANXA2 AP2B1 COX8A SLC35F6 ZWINT GOLGA4 PRKCSH CWC22 CLCC1 PPP1R11 ELF2 TOR4A
HSP90B1 TXNDC12 TDRD3 KDSR PDLIM2 RTN3 NUP85 TMED4 ADD3 SYNJ2BP FAM50A GOLGA7 NDUFV3 MARCKS NENF HEXB GOLGA5 MED22 COLGALT1 PEX14 BTNL8 EDEM3 SPTBN1 DBH PRPH
DUSP12 PGRMC1 TCIRG1 LOC101060177 OSBPL1A AHSG COX7A2L DNASE2 RALB FARP2 NR2C2AP SSX8P TARBP2 GALT SNX30 CHP1 AGAP3 RAB4B RCN2 KIF18A ACTR6 LMF2 ARRDC1 TIMM17A COX6A1
